Phenotype: alar plate midbrain region
Species: Danio rerio
Database: ZFIN single-gene phenotypes, by affected structure or process
Description: Portion of tissue that is ventrolateral to the roof plate and part of the midbrain.
Identifier: ZFA:0001357
Parent terms: is a anatomical entity; is a portion of tissue; part of midbrain neural tube
Aspect: zebrafish anatomy

Genes whose perturbation gives this phenotype (2):
- cdh2 (cadherin 2, type 1, N-cadherin (neuronal)): (separated from basal plate midbrain region) cdh2<fr7/fr7> ZDB-PUB-020716-24
- fgf8a (fibroblast growth factor 8a): (morphology) fgf8a<ti282a/ti282a> ZDB-PUB-081031-1
